# Apparent mineralocorticoid excess

Organism: Homo sapiens
Source: Enrichr library Rare Diseases AutoRIF ARCHS4 Predictions
Set type: genes associated with a disease
Resource: https://amp.pharm.mssm.edu/geneshot/

Genes (200):
ADH1B, TJP2, ECHDC2, UMOD, RAB5B, NHSL3, ATRN, DGAT1, TRAPPC10, ATP1A1, FCGBP, UPF1, PTPRH, RETSAT, IL13RA1, NBR1, MLLT6, USP19, GNA11, PDXK, TGFBR2, SLC12A4, PPP6R2, RP11-958N24.1, LDHD,
HSD3B2, INF2, C4B, SCARB1, SEC16B, AGFG2, CAST, KLF13, MINK1, ALDH2, FAM3D, STAT3, ST6GALNAC6, CTNND1, C1orf115, PC, ARHGEF11, LENG8, TMBIM1, TBC1D9B, C7, PICALM, ESYT2, WDTC1, ADH1C,
KCNJ1, TMT1A, MAOB, C4A, H6PD, KIF13B, KLF9, SLC12A7, IL6ST, TMEM63B, UBR4, NUMA1, TRIP12, LRP1, CYP11A1, SULT2A1, CES2, FBRS, TPCN1, EPHX1, NR5A1, FOXO4, IGF2R, ZDHHC5, CD81,
SELENOP, CLUH, CGN, MAOA, RRBP1, SUN2, KHNYN, STAR, RXRA, DNM2, STAT6, SDF4, LRP10, APOL6, DLST, NBL1, CFB, C1RL, HNF4A, ADIPOR2, SEC16A, MOGS, ANAPC2, SPTBN1, KIF1C,
TAOK2, TJP3, SLC46A3, MAN2C1, CLMN, SLC9A3, NR1I2, CLCNKA, NPLOC4, C3, NFE2L1, C1S, ACADVL, CYP2C18, NR1H4, FAM53B, OGDH, TSPAN8, TMEM63A, NEURL1B, ALDH4A1, CDC42BPB, ENTPD5, ARFGEF2, ABHD2,
SNX33, SLC44A4, SPSB1, MYH14, AGPAT3, TBC1D2B, FURIN, ZC3H7B, KCNQ1, POR, LYVE1, TNS3, PCYT2, SBNO2, VILL, ACOX1, GASK1B, SUPT6H, CYP4F12, SLC12A1, FAM120A, NUCB1, EPAS1, GSTA1, ILRUN,
MAP3K5, GAK, AHNAK, PPP1R12C, ACSS2, AOX1, PACSIN2, PLXNB2, MGAT4B, GPT, COBLL1, PNPLA6, LAMB2, SBF1, TGOLN2, LRP5, TMEM127, RBM47, PLEKHG6, MYO1D, ANXA11, MAPKAPK2, TNS2, OSBP, CLCN7,
TLN1, GRAMD4, GNS, TEP1, MVP, PCK1, VPS13D, WDR81, ZSWIM8, ESRRA, TMEM259, GSN, ALDH3A2, SLC38A10, HDLBP, AQP1, PRR15L, FOSL2, ERGIC1, CHMP4B, SRRM2, MGAT1, BLTP2, KIF13A, TNS1
